microRNA set: UAAGGCU
Species: Gallus gallus
Database: miEAA, miRBase Seed family mature

microRNAs (1):
gga-miR-7444-5p
